GOBP_NEUROINFLAMMATORY_RESPONSE
Mus musculus, MSigDB 2026.2.Mm, GO biological process

neuroinflammatory response

Exact source: GO:0150076

Members (102):
- Vps54 (VPS54 GARP complex subunit)
- Ttc1 (tetratricopeptide repeat domain 1)
- Casp1 (caspase 1)
- Tlr3 (toll-like receptor 3)
- Sphk1 (sphingosine kinase 1)
- Tafa3 (TAFA chemokine like family member 3)
- Cd200 (CD200 molecule)
- Fpr2 (formyl peptide receptor 2)
- Tnfrsf1a (tumor necrosis factor receptor superfamily, member 1a)
- Vps13a (vacuolar protein sorting 13A)
- Large1 (LARGE xylosyl- and glucuronyltransferase 1)
- Tnfrsf1b (tumor necrosis factor receptor superfamily, member 1b)
- Tlr4 (toll-like receptor 4)
- Jun (Jun proto-oncogene, AP-1 transcription factor subunit)
- Cd200l1 (CD200 molecule like 1)
- Cst7 (cystatin F (leukocystatin))
- Csf1r (colony stimulating factor 1 receptor)
- Nr3c1 (nuclear receptor subfamily 3, group C, member 1)
- Cx3cr1 (C-X3-C motif chemokine receptor 1)
- Il10ra (interleukin 10 receptor, alpha)
- Cd200r1 (CD200 receptor 1)
- Ccl5 (C-C motif chemokine ligand 5)
- Lrrk2 (leucine-rich repeat kinase 2)
- Ctsc (cathepsin C)
- Grn (granulin)
- Fpr3 (formyl peptide receptor 3)
- Naglu (alpha-N-acetylglucosaminidase (Sanfilippo disease IIIB))
- Syt11 (synaptotagmin XI)
- Cd200r2 (Cd200 receptor 2)
- Lyn (Lyn proto-oncogene, Src family tyrosine kinase)
- Ifngr1 (interferon gamma receptor 1)
- Stap1 (signal transducing adaptor family member 1)
- Mapk3 (mitogen-activated protein kinase 3)
- Tlr9 (toll-like receptor 9)
- Il33 (interleukin 33)
- Ulk4 (unc-51-like kinase 4)
- Pomgnt1 (protein O-linked mannose beta 1,2-N-acetylglucosaminyltransferase)
- Kcnn4 (potassium intermediate/small conductance calcium-activated channel, subfamily N, member 4)
- Calhm2 (calcium homeostasis modulator family member 2)
- Ifngr2 (interferon gamma receptor 2)
- Ccr1l1 (C-C motif chemokine receptor 1 like 1)
- Bpgm (2,3-bisphosphoglycerate mutase)
- Il10 (interleukin 10)
- Ccr1 (C-C motif chemokine receptor 1)
- Tlr6 (toll-like receptor 6)
- Mir7116 (microRNA 7116)
- Itgam (integrin alpha M)
- Psen1 (presenilin 1)
- Snca (synuclein, alpha)
- Il1b (interleukin 1 beta)
- Ldlr (low density lipoprotein receptor)
- Nr1d1 (nuclear receptor subfamily 1, group D, member 1)
- C1qa (complement component 1, q subcomponent, alpha polypeptide)
- Plcg2 (phospholipase C, gamma 2)
- Tlr1 (toll-like receptor 1)
- Egfr (epidermal growth factor receptor)
- Ccdc39 (coiled-coil domain containing 39)
- Sbno1 (strawberry notch 1)
- Mmp8 (matrix metallopeptidase 8)
- Adcy1 (adenylate cyclase 1)
- Ttbk1 (tau tubulin kinase 1)
- Cd200r4 (CD200 receptor 4)
- Ptgs2 (prostaglandin-endoperoxide synthase 2)
- Myo5a (myosin VA)
- Psen2 (presenilin 2)
- Ifnb1 (interferon beta 1, fibroblast)
- Tyrobp (TYRO protein tyrosine kinase binding protein)
- Adcy8 (adenylate cyclase 8)
- Clec16a (C-type lectin domain family 16, member A)
- Cx3cl1 (C-X3-C motif chemokine ligand 1)
- Atm (ataxia telangiectasia mutated)
- Nampt (nicotinamide phosphoribosyltransferase)
- Tnf (tumor necrosis factor)
- Jak2 (Janus kinase 2)
- Lrp1 (low density lipoprotein receptor-related protein 1)
- Itgb1 (integrin beta 1 (fibronectin receptor beta))
- Clu (clusterin)
- Igf1 (insulin-like growth factor 1)
- Dagla (diacylglycerol lipase, alpha)
- Kcnj8 (potassium inwardly-rectifying channel, subfamily J, member 8)
- C5ar1 (complement component 5a receptor 1)
- Nupr1 (nuclear protein transcription regulator 1)
- Agt (angiotensinogen)
- Adora2a (adenosine A2a receptor)
- Il4 (interleukin 4)
- Pomt2 (protein-O-mannosyltransferase 2)
- Zeb2 (zinc finger E-box binding homeobox 2)
- Mapk1 (mitogen-activated protein kinase 1)
- Cd200r3 (CD200 receptor 3)
- Il13 (interleukin 13)
- Slc9a6 (solute carrier family 9 (sodium/hydrogen exchanger), member 6)
- Tlr2 (toll-like receptor 2)
- Trem2 (triggering receptor expressed on myeloid cells 2)
- Hspa4 (heat shock protein family A (Hsp70) member 4)
- Ifng (interferon gamma)
- Aif1 (allograft inflammatory factor 1)
- Trpv1 (transient receptor potential cation channel, subfamily V, member 1)
- Ager (advanced glycosylation end product-specific receptor)
- Gnat2 (G protein subunit alpha transducin 2)
- Cntf (ciliary neurotrophic factor)
- Smo (smoothened, frizzled class receptor)
- App (amyloid beta precursor protein)
